Organism: Schizosaccharomyces pombe
Source: Gene Ontology annotations
Aspect: molecular function
Evidence codes: IBA biological aspect of ancestor; IEA electronic annotation; ISS sequence or structural similarity

Genes annotated directly (1):
- zta1: enables, IEA; ISS; IBA

GO term: quinone reductase (NADPH) activity
Catalysis of the reaction: 2 a quinone + NADPH + H+ = 2 a 1,4-benzosemiquinone + NADP+.
Identifier: GO:0003960
Synonyms: NADPH:quinone reductase activity
Parent terms: is a NADPH dehydrogenase activity; is a oxidoreductase activity, acting on NAD(P)H, quinone or similar compound as acceptor
